SMAD3 (SMAD family member 3)
Homo sapiens, ChEA3 tissue library, adipose

Content: genes co-expressed with the factor in samples of this tissue

Co-expressed genes (300):
ASXL1, SIN3A, PRPF8, DIDO1, MAP3K14, USP36, AP2B1, POLR2A, SEC16A, SNRNP200, ILF3, MPRIP, DIAPH1, HIP1, PHF19, ARHGEF10, PRRC2A, GLI3, CDK5RAP2, SUPT16H, TRRAP, FLNA, KREMEN1, TCOF1, POLE,
MAML1, PRRC2B, PHF2, RNPS1, NUP153, DNMT1, ZNF142, NDRG1, NFKB1, IFI16, STAG3, NFATC1, RBFOX2, KANSL3, WWC3, PPRC1, ACTB, BAZ1B, DDX27, ELF4, H6PD, SFRP1, FOXRED2, KDM2A, TLN1,
CCAR2, SUPT6H, TANC1, FGFR1, DOCK1, HNRNPUL1, PXN, GAS7, ECE1, KDM3B, FLNB, KLC1, GPRC5A, CTDSP2, ELOVL2, DCAF7, TRERF1, CDC25B, FOSL2, ARHGAP17, SPRED2, PKM, PCDHGC3, SAMD4A, LZTS1,
MTCL2, PABPC1, SF3A1, SPEN, ZNF618, HCFC1, FAM168A, ICE1, GBX2, MED14, MRTFA, NCAPD2, ZCCHC14, LMNB1, KIF20A, IL4R, RDM1, WDR27, OSMR, RALGAPB, MYO18A, SYTL2, GLG1, MAP4, SULF2,
PCNT, TTC7A, CEP164, TIMELESS, MGAT5B, MYBL2, ELL, CSNK1D, SMARCC2, COLEC10, PRR11, DROSHA, POLA1, MCM3AP, CABIN1, EPN2, SIPA1L2, USP42, TUBB, ACIN1, SF1, FANCI, NFRKB, SLFN11, RHOBTB3,
FOXM1, RIBC2, APOBEC3F, RAB27A, SFSWAP, LASP1, ETS2, POM121, SLC43A3, C1QL1, ATP1A1, CBX5, SEMA4C, ATP11A, USP11, LRP1, PACS1, PTBP1, CDC42BPB, RAI1, NEFH, MICAL3, NAT10, ATXN2L, IL1R1,
MEF2D, NACAD, SART3, CCNK, SWAP70, FCHSD1, RFWD3, RMI2, GPATCH8, ZNF496, MYO19, TOP2A, STMN3, CDC25C, GEMIN4, TK1, SLC23A2, KDM6B, NUP214, BMP8B, ANKRD11, MLXIP, HRH1, ARHGAP26, KMT2D,
MGAT5, EP400, UBN1, SNED1, UBE2C, CEMIP2, SMG6, IQGAP1, DOT1L, HSP90AB1, CREB3L2, NUP160, LETM2, FAM120B, SETD1A, FUS, ACSS1, SNX29, BAZ2A, WDFY2, CAD, POM121C, TRPA1, MSH6, KHSRP,
FANCC, TACC3, KIF4A, EPB41L3, MCM7, IGF1R, ARID5A, INCENP, HEG1, AFF4, CD44, CHSY1, SPANXB1, ASAP2, TEP1, FARP1, SNX33, GAGE13, SPANXC, EGFR, MAST2, MED13L, GNL1, GAGE2E, CPNE1,
MCM3, TOPBP1, ARHGAP1, TBL1X, SEMA4A, NPBWR1, GAPDHP14, MED12, CPSF7, BCOR, ABR, MEIOB, OTUD4, EHBP1L1, POGLUT3, XPO7, SPANXD, SMCR8, RFX2, PHF20, DCHS1, GAGE2A, POLA2, ABI2, CREBBP,
BRPF3, SSH1, EP300, DLK2, MIDN, UBR4, RP11-486B10.4, IKBKB, EPHA2, PML, GAGE12C, GAGE12D, PAXIP1, SPECC1L, FAM193A, EBF2, NCOA7, SARM1, KCTD10, CBX2, GTSE1, CCNB2, RNF213, TPX2, JOSD1,
HMGXB4, ERICH1, C1QL4, MAGEA2B, CKAP5, CCL2, KHDRBS1, PLK1, GRB10, MTMR1, DNHD1, GPR19, HECTD4, ZNF532, DRD2, CENPM, ANLN, ERC1, NPEPPS, AHNAK, MCIDAS, PSIP1, GIT2, NCOR2, PTK2
